Organism: Homo sapiens
Source: miEAA, miRWalk GO mature

microRNAs (16):
hsa-let-7a-5p hsa-let-7b-5p hsa-miR-122-5p hsa-miR-124-3p hsa-miR-130b-5p hsa-miR-148b-3p hsa-miR-20a-3p hsa-miR-21-5p hsa-miR-320a-3p hsa-miR-331-3p hsa-miR-335-5p hsa-miR-375-3p hsa-miR-503-5p hsa-miR-631 hsa-miR-9-5p hsa-miR-96-5p

microRNA set: GO0006584 catecholamine metabolic process
